# immunodeficiency 117

Organism: Homo sapiens
Source: GenCC gene-disease validity submissions

Genes (1):
- IRF1 (interferon regulatory factor 1): limited (autosomal recessive, Ambry Genetics); strong (autosomal recessive, PanelApp Australia) PMID:36736301; supportive (autosomal recessive, Orphanet) PMID:36736301

Identifier: MONDO:0958011
